Organism: Escherichia coli K-12
Source: Gene Ontology annotations
Aspect: molecular function
Evidence codes: IEA electronic annotation

Genes annotated directly (1):
- dusA: enables, IEA

GO term: tRNA-dihydrouridine20a synthase activity
Catalysis of the reaction: a 5,6-dihydrouracil20a in tRNA + NAD(P) = H+ + a uracil20a in tRNA + NAD(P)H.
Identifier: GO:0102266
Parent terms: is a tRNA dihydrouridine synthase activity
